GO term: negative regulation of hair follicle placode formation
Species: Mus musculus
Database: Gene Ontology annotations
Description: Any process that decreases the rate, frequency, or extent of hair follicle placode formation, the developmental process in which a hair placode forms. An hair follicle placode is a thickening of the ectoderm that will give rise to the hair follicle bud.
Identifier: GO:0061170
Parent terms: is a negative regulation of hair follicle development; is a regulation of hair follicle placode formation
Regulates: negatively regulates hair follicle placode formation
Aspect: biological process
Evidence codes: IDA direct assay

Genes annotated directly (1):
- Dkk4 (dickkopf WNT signaling pathway inhibitor 4): acts upstream of or within, IDA PMID:18508042
